Organism: Xenopus tropicalis
Source: Gene Ontology annotations
Aspect: molecular function
Evidence codes: IBA biological aspect of ancestor

Genes annotated directly: enables, IBA (5):
- tgfbr2l
- tgfbr3
- bmpr2 (bone morphogenetic protein receptor type II)
- tgfbr2
- amhr2 (anti-Mullerian hormone receptor type II)

Further genes annotated to more specific terms (5):
acvr1 acvrl1 bmpr1a bmpr1b tgfbr1

GO term: transforming growth factor beta receptor activity
Combining with a transforming growth factor beta (TGFbeta) and transmitting the signal from one side of the membrane to the other to initiate a change in cell activity by catalysis of the reaction: ATP protein serine = ADP + protein serine phosphate, and ATP + protein threonine = ADP + protein threonine phosphate.
Identifier: GO:0005024
Synonyms: TGF-beta receptor activity; TGFbeta receptor activity; TGFbeta-activated receptor activity; TGFbetaR; transforming growth factor beta-activated receptor activity
Parent terms: is a transmembrane receptor protein serine/threonine kinase activity
Child terms with annotated genes: transforming growth factor beta receptor activity, type I (5); transforming growth factor beta receptor activity, type II (2)
